Relations of Homo sapiens HSP90B3P in curated interaction databases, through Pathway Commons

HSP90B3P interacts with CFTR (BioGRID) [PMID 26618866]; PLEKHA4 (BioGRID) [PMID 31091453]; TNF (BioGRID) [PMID 15485837].